Gene list: Chorioangioma
Species: Homo sapiens
Database: Harmonizome dataset DisGeNET Gene-Disease Associations
Link: https://www.disgenet.org/browser/0/1/0/C0677608
Set type: disease
Association: gene-disease associations curated from genetic association studies
Measurement: genetic association by data aggregation from genome-wide association and other genetic association studies

Genes (7):
CDKN1C, CIB2, IDH1, IDH2, PTEN, WDR20, YAP1
